Organism: Aspergillus nidulans FGSC A4
Source: Gene Ontology annotations
Aspect: biological process
Evidence codes: IEA electronic annotation

Genes annotated directly (2):
- ANIA_02238 (putative DnaJ domain protein Psi): involved in, IEA
- ANIA_02731 (type I HSP40 co-chaperone YDJ1): involved in, IEA

GO term: tRNA import into nucleus
The directed movement of tRNA from the cytoplasm to the nucleus.
Identifier: GO:0035719
Synonyms: retrograde tRNA transport into nucleus; tRNA nuclear import
Parent terms: is a RNA import into nucleus; is a tRNA transport
